# poikiloderma

Organism: Homo sapiens
Source: Harmonizome dataset HPO Gene-Disease Associations
Set type: phenotype
Association: gene-phenotype associations by mapping disease genes to disease phenotypes
Measurement: association by data aggregation

Poikiloderma refers to a patch of skin with (1) reticulated hypopigmentation and hyperpigmentation, (2) wrinkling secondary to epidermal atrophy, and (3) telangiectasias. (Human Phenotype Ontology, HP_0001029)

Genes (10):
- DDB2 (damage specific DNA binding protein 2)
- ERCC2 (ERCC excision repair 2, TFIIH core complex helicase subunit)
- ERCC6 (ERCC excision repair 6, chromatin remodeling factor)
- FAM111B (FAM111 trypsin like peptidase B)
- FERMT1 (FERM domain containing kindlin 1)
- POLH (DNA polymerase eta)
- RECQL4 (RecQ like helicase 4)
- USB1 (U6 snRNA biogenesis phosphodiesterase 1)
- XPA (XPA, DNA damage recognition and repair factor)
- XPC (XPC complex subunit, DNA damage recognition and repair factor)

Link: http://compbio.charite.de/hpoweb/showterm?id=HP:0001029
